Highly expressed in Stellate cell
Mus musculus, miEAA, Cellular miRNAome Highly expressed mature

microRNAs (2):
mmu-miR-100-5p mmu-miR-21a-5p
